# positive regulation of acute inflammatory response (GO:0002675)

Organism: Homo sapiens
Source: miEAA, GO Annotations indirect mature

microRNAs (173):
hsa-miR-223-3p, hsa-miR-4766-3p, hsa-miR-181b-3p, hsa-miR-25-5p, hsa-miR-3164, hsa-miR-367-3p, hsa-miR-450a-2-3p, hsa-miR-615-3p, hsa-miR-548as-5p, hsa-miR-455-3p, hsa-miR-6760-3p, hsa-let-7f-5p, hsa-miR-3924, hsa-miR-676-3p, hsa-miR-4778-5p, hsa-miR-219b-3p, hsa-miR-548ap-5p, hsa-miR-548p, hsa-miR-4725-3p, hsa-miR-24-3p, hsa-miR-4659b-3p, hsa-miR-4328, hsa-miR-1277-5p, hsa-miR-106a-5p, hsa-miR-548bb-5p,
hsa-miR-192-5p, hsa-miR-3189-3p, hsa-miR-125a-3p, hsa-miR-155-5p, hsa-miR-146a-5p, hsa-miR-4420, hsa-miR-548ay-5p, hsa-miR-548aq-5p, hsa-miR-4271, hsa-miR-516b-5p, hsa-miR-532-3p, hsa-miR-335-5p, hsa-miR-25-3p, hsa-miR-658, hsa-miR-548ad-5p, hsa-miR-548b-5p, hsa-miR-4789-5p, hsa-miR-6780b-5p, hsa-miR-134-5p, hsa-miR-548c-5p, hsa-miR-190b-5p, hsa-miR-548d-5p, hsa-miR-92b-3p, hsa-miR-203a-3p, hsa-miR-329-3p,
hsa-miR-548l, hsa-miR-548h-5p, hsa-miR-1183, hsa-miR-136-5p, hsa-miR-548a-5p, hsa-miR-1208, hsa-miR-3130-3p, hsa-miR-4661-5p, hsa-miR-449b-3p, hsa-miR-548o-5p, hsa-miR-4782-5p, hsa-miR-6820-3p, hsa-miR-3177-5p, hsa-miR-590-3p, hsa-miR-20b-3p, hsa-miR-3942-5p, hsa-miR-6807-5p, hsa-miR-548j-5p, hsa-miR-4473, hsa-miR-7977, hsa-miR-4252, hsa-miR-6867-5p, hsa-miR-4650-3p, hsa-miR-365a-3p, hsa-miR-5588-3p,
hsa-miR-2355-3p, hsa-miR-146b-5p, hsa-miR-6507-3p, hsa-miR-9-5p, hsa-miR-4725-5p, hsa-miR-4729, hsa-miR-215-5p, hsa-miR-4804-3p, hsa-miR-548av-5p, hsa-miR-8054, hsa-miR-6857-5p, hsa-miR-5011-5p, hsa-miR-451a, hsa-miR-3150a-3p, hsa-miR-98-5p, hsa-miR-548am-5p, hsa-miR-150-5p, hsa-miR-6763-5p, hsa-let-7c-5p, hsa-miR-107, hsa-miR-3908, hsa-miR-548ak, hsa-miR-4703-5p, hsa-miR-653-3p, hsa-miR-6875-3p,
hsa-miR-190a-5p, hsa-miR-129-2-3p, hsa-miR-3137, hsa-miR-26a-5p, hsa-miR-548ab, hsa-miR-3941, hsa-miR-511-3p, hsa-miR-627-3p, hsa-miR-3622b-5p, hsa-miR-376a-3p, hsa-miR-660-5p, hsa-miR-6073, hsa-miR-8485, hsa-miR-100-3p, hsa-miR-4713-5p, hsa-miR-6516-5p, hsa-miR-2116-3p, hsa-miR-2110, hsa-miR-149-5p, hsa-miR-129-1-3p, hsa-miR-548au-5p, hsa-miR-342-3p, hsa-miR-5189-3p, hsa-miR-362-3p, hsa-miR-142-3p,
hsa-miR-892a, hsa-miR-92a-3p, hsa-miR-504-5p, hsa-miR-4720-3p, hsa-miR-548k, hsa-miR-4292, hsa-miR-6845-3p, hsa-miR-494-3p, hsa-miR-377-5p, hsa-miR-512-3p, hsa-let-7a-5p, hsa-miR-363-3p, hsa-miR-7852-3p, hsa-miR-3192-5p, hsa-miR-190a-3p, hsa-miR-181b-2-3p, hsa-miR-1-3p, hsa-miR-767-5p, hsa-miR-223-5p, hsa-miR-548y, hsa-miR-32-5p, hsa-miR-302f, hsa-miR-3118, hsa-miR-548i, hsa-miR-488-5p,
hsa-miR-302c-3p, hsa-miR-124-3p, hsa-miR-1303, hsa-miR-6074, hsa-miR-485-5p, hsa-miR-548w, hsa-miR-559, hsa-miR-548ar-5p, hsa-miR-6086, hsa-miR-4501, hsa-miR-603, hsa-miR-6499-3p, hsa-miR-5589-3p, hsa-miR-6810-5p, hsa-miR-5706, hsa-miR-548ae-5p, hsa-miR-6814-5p, hsa-miR-6791-5p, hsa-miR-4284, hsa-miR-520f-3p, hsa-miR-1228-3p, hsa-miR-4659a-3p, hsa-miR-4272
